Transcription factor: ZNF45 (zinc finger protein 45)
Species: Homo sapiens
Database: ChEA3 tissue library, cervix
Content: genes co-expressed with the factor in samples of this tissue

Co-expressed genes (300):
GOSR2, TDP1, ZNF180, ZNF227, ZNF221, ZNF252P, THUMPD1, POLR3C, ZNF480, ZNF230, SEC23IP, CDIN1, TGS1, POP4, KCNAB1, KIAA0232, P4HA3, NDUFS1, ZNF510, PACRGL, MAK16, ZBTB14, AC012512.1, FBXO4, XPA,
GCC1, DHDDS, AUNIP, ZNF16, DCTN4, COX11, DDX24, EIF2AK4, ZNF14, LINC02693, POFUT3, ZNF398, FNTA, ZNF112, AMD1P3, ZNF416, SENP1, GATC, ZKSCAN5, ZNF544, SLC5A12, ZNF226, NUDCD2, HMGXB4, GUF1,
MECR, NDUFAF5, EXOSC3, GMPR2, ATXN7L1, TUBB8P1, FBXO42, RIMS1, DDX11L1, NSD1, TESK2, MTREX, ZBED8, CNOT7, DDX10, RABL2A, RNF41, SLC30A9, WDR12, CDK5RAP1, B3GALNT2, GTF3C3, RAB6B, RP11-495P10.9, AL022344.2,
GTPBP8, PPIP5K2, KCNU1, RAD1, ELP2, CA13, SEZ6, ZNF189, YARS1, ZNF584, FOCAD, GPR156, RP11-561N12.8, PRIM1, RORC, COA1, USP46, PRR3, RBM12, C5orf22, MED17, VIPAS39, MTFR1L, EPHA7, TRIM35,
RAE1, TSTD2, SNX19, NUP88, GTF3C4, SLC16A14, RMND5B, ZKSCAN4, SPATA31H1, ZNF641, RP11-597M17.3, FAM149B1, ZNF507, DAB2, SPRYD4, INHBE, MEGF11, SLC10A7, ZSCAN12, ALDH7A1, ASH2L, NTPCR, ITM2BP1, ZFAND5, RP11-129O7.2,
EXOC4, ZBTB35, ACOT4, RP11-190A12.7, PRSS12, ALX4, FAXDC2, GDF11, ZNF577, FBXO38, NNT, KATNAL2, MTNAP1, TP53RK, MTMR9, LCMT1, GCFC2, MAPK14, METTL22, ERVFRD-1, ZNF614, ANKRD29, SYNCRIP, VPS45, MARS2,
ZNF415P1, GPAM, UMPS, RP11-627K11.3, SMIM12, THG1L, PRKAG1, EXOSC2, KANSL2, RP11-597M17.2, TUBG1P, SLC10A5, RPL7L1P3, SEC14L1P1, RP11-371E8.4, RP5-1041C10.3, ZSCAN25, SARS1, MTRR, PHKG1, TMEM184C, PCCA, BRF2, MARK3, TMEM237,
TOM1L1, ASNS, OTUB2, DHX35, MTMR7, SLC6A4, RP11-366M4.11, AACSP1, MCTS2, CTC-455F18.3, GIN1, ATP4B, CENPS-CORT, SRSF8, OXNAD1, GRSF1, AIF1L, MLH3, RPS26P52, IARS1, TTI1, NRDE2, CLGN, SLC25A26, RFC5,
PHYKPL, LENEP, RP11-720N19.1, CTC-422A18.2, LINGO4, MTHFD2, SPATA31A7, PAQR8, CTPS2, CHRNA9, ZNF235, DDX31, MCMBP, STKLD1, KLHL27, ALKBH3, AC109486.1, RP11-561N12.1, NUDCD3, RP11-241M13.2, C11orf16, TBC1D31, VIRMA, CLN5, MRPL19,
ZYG11B, LOXL3, TSSK4, RBBP4, TBC1D5, OR8S1, USP37, OR4A14P, KSR1, ASTE1, POLR1B, YTHDF2, PLD4, CBLL1, RP11-21I4.3, NAALADL1, RBM28, BAZ1B, ZNF239, PIGH, CSRNP2, TCF12, GLIPR1L2, SEMA3A, NCBP1,
WDR3, HUNK, ZNF7, UBR1, XRRA1, ZNF35, ZNF324B, ALS2, CAMKMT, LARS1, MACROH2A1, HARS1, BLOC1S5, ZNF740, NKAPD1, SLC35B4, RP11-603J24.7, TUSC3, WDR75, KRT87P, DDX11L9, WAPL, ZNF576, PCM1, PSMD8P1,
RPL7P25, CBR4, TMEM268, XPR1, KLHL20, JDP2, RAD50, MTMR10, TAFA2, CPE, RP11-777B9.1, VDR, CIMIP5, SPECC1, SLC4A5, SCUBE3, ZNF619, OR55B1P, POM121L14P, DDX11L8, MCM9, RPS15AP12, SLC7A11, IPO5, HPF1
